phospholipid biosynthetic process
Homo sapiens, Harmonizome dataset GO Biological Process Annotations 2025

The chemical reactions and pathways resulting in the formation of phospholipids, any lipid containing phosphoric acid as a mono- or diester. (Gene Ontology, GO_0008654)

Link: http://amigo.geneontology.org/amigo/term/GO:0008654
Set type: biological process
Association: gene-biological process associations from curated gene annotations
Measurement: association by literature curation

Genes (29):
SAMD8, AGPAT3, MUSK, PCYT2, SGMS1, ABCA8, SRD5A3, NUS1, SPHK2, DOLPP1, CLN3, AGPAT4, AGPAT5, DOLK, MBOAT1, PIP5K1A, HDHD5, DHDDS, IDI2, FLVCR1, VAPA, OSBP, FAR1, SGMS2, FITM2,
IDI1, FDPS, FITM1, LPCAT1
